Gene list: FNTA
Species: Homo sapiens
Database: Enrichr library BioPlex 2017
Set type: proteins that physically interact with the named protein or belong to its complex
Resource: http://bioplex.hms.harvard.edu/

Genes (12):
ARNT2, CAPN1, NAP1L1, FAM117B, C10orf71, ARFGAP1, EPB41L5, TSKS, FNTB, AMMECR1L, HEYL, RPL18
